brainstem
Danio rerio, FishEnrichr library Phenotype GeneRIF Predicted zscore

Set type: genes predicted for the term from their co-expression with genes already linked to it

Genes (85):
- igf2bp1 (insulin like growth factor 2 mRNA binding protein 1)
- isl2a (ISL LIM homeobox 2a)
- pou3f2b (POU class 3 homeobox 2b)
- cxcl12b (C-X-C motif chemokine ligand 12b)
- atp1a2a (ATPase Na+/K+ transporting subunit alpha 2a)
- lamb1a (laminin subunit beta 1a)
- nr2f1a (nuclear receptor subfamily 2, group F, member 1a)
- col18a1a (collagen type XVIII alpha 1 chain a)
- hoxd4a (homeobox D4a)
- her12 (hairy-related 12)
- neurog1 (neurogenin 1)
- nr2f1b (nuclear receptor subfamily 2, group F, member 1b)
- nr2e1 (nuclear receptor subfamily 2, group E, member 1)
- lfng (LFNG O-fucosylpeptide 3-beta-N-acetylglucosaminyltransferase)
- zeb1b (zinc finger E-box binding homeobox 1b)
- fgfr2 (fibroblast growth factor receptor 2)
- nes (nestin)
- top2b (DNA topoisomerase II beta)
- itga8 (integrin subunit alpha 8)
- net1 (neuroepithelial cell transforming 1)
- sox9a (SRY-box transcription factor 9a)
- flot2a (flotillin 2a)
- gli2a (GLI family zinc finger 2a)
- boc (BOC cell adhesion associated, oncogene regulated)
- rapsn (receptor-associated protein of the synapse, 43kD)
- epha4a (eph receptor A4a)
- smyhc1 (slow myosin heavy chain 1)
- fras1 (Fraser extracellular matrix complex subunit 1)
- unc45b (unc-45 myosin chaperone B)
- ntn1b (netrin 1b)
- tnnt3a (troponin T type 3a (skeletal, fast))
- fzd7a (frizzled class receptor 7a)
- shox (shox homeobox)
- pcdh18b (protocadherin 18b)
- col4a6 (collagen, type IV, alpha 6)
- sgcd (sarcoglycan, delta (dystrophin-associated glycoprotein))
- frem1b (Fras1 related extracellular matrix 1b)
- her2 (hairy-related 2)
- hes1 (hes family bHLH transcription factor 1)
- hapln1a (hyaluronan and proteoglycan link protein 1a)
- mdka (midkine a)
- fzd2 (frizzled class receptor 2)
- fbn3 (fibrillin 3)
- gli1 (GLI family zinc finger 1)
- jag1b (jagged canonical Notch ligand 1b)
- gja2 (gap junction protein, alpha 2)
- stac3 (SH3 and cysteine rich domain 3)
- meis3 (myeloid ecotropic viral integration site 3)
- cdh2 (cadherin 2, type 1, N-cadherin (neuronal))
- sfrp2 (secreted frizzled-related protein 2)
- nrarpb (NOTCH regulated ankyrin repeat protein b)
- gli2b (GLI family zinc finger 2b)
- dla (deltaA)
- mylpfa (myosin light chain, phosphorylatable, fast skeletal muscle a)
- nr2f2 (nuclear receptor subfamily 2, group F, member 2)
- yap1 (Yes1 associated transcriptional regulator)
- nrarpa (NOTCH regulated ankyrin repeat protein a)
- jam3b (junctional adhesion molecule 3b)
- her4.2 (hairy-related 4, tandem duplicate 2)
- col4a5 (collagen type IV alpha 5 chain)
- ascl1b (achaete-scute family bHLH transcription factor 1b)
- egfl6 (EGF like domain multiple 6)
- ptch2 (patched 2)
- mybpc2b (myosin binding protein Cb)
- arxa (aristaless related homeobox a)
- frem3 (Fras1 related extracellular matrix 3)
- mef2ca (myocyte enhancer factor 2ca)
- grem2b (gremlin 2, DAN family BMP antagonist b)
- chrnd (cholinergic receptor nicotinic delta subunit)
- myh10 (myosin, heavy chain 10, non-muscle)
- actn3a (actinin alpha 3a)
- cav3 (caveolin 3)
- s1pr1 (sphingosine-1-phosphate receptor 1)
- dlx2a (distal-less homeobox 2a)
- slc1a2b (solute carrier family 1 member 2b)
- dld (deltaD)
- dcaf7 (ddb1 and cul4 associated factor 7)
- dlx1a (distal-less homeobox 1a)
- cdon (cell adhesion associated, oncogene regulated)
- fabp7a (fatty acid binding protein 7, brain, a)
- ascl1a (achaete-scute family bHLH transcription factor 1a)
- meis1b (Meis homeobox 1 b)
- smyd1b (SET and MYND domain containing 1b)
- lrp5 (low density lipoprotein receptor-related protein 5)
- znf503 (zinc finger protein 503)
